TRICLOSAN
Homo sapiens, Probes & Drugs

Targets (23):
- ADORA3 (adenosine A3 receptor): biochemical pActivity 5.05
- AGTR1 (angiotensin II receptor type 1): biochemical pActivity 4.62
- AR (androgen receptor): biochemical pActivity 5.0
- CBR1 (carbonyl reductase 1): biochemical pActivity 6.81
- ENR: biochemical pActivity 7.82
- FABI: biochemical pActivity 7.15
- FTL (ferritin light chain): biochemical pActivity 4.45
- HPGD (15-hydroxyprostaglandin dehydrogenase): biochemical pActivity 5.1
- HSP90AA1 (heat shock protein 90 alpha family class A member 1): biochemical pActivity 5.11
- HSPA5 (heat shock protein family A (Hsp70) member 5): cellular pActivity 4.0
- INHA (inhibin subunit alpha): biochemical pActivity 6.33
- LMNA (lamin A/C): biochemical pActivity 7.5
- MAPT (microtubule associated protein tau): biochemical pActivity 6.7
- NOS3 (nitric oxide synthase 3): stimulator
- NR1I2 (nuclear receptor subfamily 1 group I member 2): biochemical pActivity 4.87
- NR1I3 (nuclear receptor subfamily 1 group I member 3): inverse agonist
- PF3D7_1443900: biochemical pActivity 5.12
- PGR (progesterone receptor): biochemical pActivity 4.75
- REP: biochemical pActivity 4.12
- SLC6A2 (solute carrier family 6 member 2): biochemical pActivity 6.16
- SLC6A3 (solute carrier family 6 member 3): biochemical pActivity 4.62
- TBXA2R (thromboxane A2 receptor): biochemical pActivity 4.68
- TTR (transthyretin): biochemical pActivity 4.75
